Organism: Mus musculus
Source: Alliance of Genome Resources curated wild-type expression
Aspect: anatomical structure

Genes expressed here (1):
- Mmp7 (matrix metallopeptidase 7): (TS28, RNA in situ) PMID:7579699

Structure: epithelial layer of efferent duct
Identifier: EMAPA:29747
Parent terms: part of efferent duct of seminal vesicle
